Organism: Homo sapiens
Source: Harmonizome dataset GeneRIF Biological Term Annotations
Set type: biological term
Association: gene-biological term associations from literature-supported statements describing functions of genes
Measurement: association by literature curation

Genes (16):
- CASP3 (caspase 3)
- DUSP1 (dual specificity phosphatase 1)
- DUSP10 (dual specificity phosphatase 10)
- DUSP5 (dual specificity phosphatase 5)
- DUSP6 (dual specificity phosphatase 6)
- EGFR (epidermal growth factor receptor)
- ETS2 (ETS proto-oncogene 2, transcription factor)
- JUN (Jun proto-oncogene, AP-1 transcription factor subunit)
- MAPK1 (mitogen-activated protein kinase 1)
- MAPK14 (mitogen-activated protein kinase 14)
- MAPK3 (mitogen-activated protein kinase 3)
- MAPK7 (mitogen-activated protein kinase 7)
- SLC6A3 (solute carrier family 6 member 3)
- TNF (tumor necrosis factor)
- TP63 (tumor protein p63)
- WT1 (WT1 transcription factor)

Gene list: mkp3
